# lysosome (GO:0005764)

Organism: Caenorhabditis elegans
Source: WormEnrichr library GO Cellular Component GeneRIF Predicted zscore
Set type: genes predicted for the term from their co-expression with genes already linked to it

Genes (200):
exc-5, zag-1, nep-21, B0198.3, wdfy-3, Y64G10A.7, hda-4, unc-70, plx-2, nhr-45, nkb-1, gap-1, lim-9, soc-2, F46G10.2, unc-36, F21D12.3, egl-2, frm-3, unc-7, unc-73, F28E10.1, C26D10.6, daf-3, unc-13,
unc-2, nhr-3, egl-15, lgc-39, unc-18, magi-1, gfrl-1, unc-51, blmp-1, plc-1, ptl-1, par-1, dnbp-1, rig-3, nep-11, Y43F8C.3, syd-1, rbc-1, unc-103, H11E01.3, rpy-1, unc-43, unc-14, tpa-1, miz-1,
bam-2, lin-17, nrx-1, dgk-1, cfi-1, tom-1, rhgf-1, tmc-1, vhp-1, lin-59, dep-1, unc-33, eps-8, inx-1, K05F1.6, F14B8.5, dyc-1, frm-7, sma-9, kin-2, rgs-6, rpm-1, myrf-2, fdgt-1, unc-64,
ceh-18, nhx-4, pry-1, tax-6, saeg-1, cpna-5, Y39G10AR.11, unc-83, lev-10, dys-1, T28D6.4, cst-2, dip-2, fmil-1, F26F12.3, unc-49, gbb-1, nlg-1, T13H5.1, pitp-1, egl-19, hlh-30, klc-2, ctbp-1, gpcp-1,
lec-3, bug-1, jac-1, tub-2, ptp-3, mgl-2, azin-1, ZC190.4, mrp-1, T23F2.2, apa-2, unc-79, mpz-1, dyn-1, ace-2, kpc-1, qui-1, ptp-1, jnk-1, kcc-2, lin-14, aex-3, Y54G2A.26, bar-1, exc-7,
unc-10, toe-4, zfh-2, unc-53, egl-10, acy-3, F28C1.3, spc-1, gei-1, scd-1, grk-2, gpb-1, fln-2, abts-3, mig-39, W06H8.6, klp-4, atgp-1, H10E21.5, spv-1, unc-104, shn-1, C24A8.6, camt-1, C34F6.10,
olrn-1, syg-1, pef-1, unc-44, hif-1, lin-18, eat-6, rig-6, sup-37, nlr-1, hlb-1, sem-4, lin-2, F43B10.1, jph-1, mca-3, W03G11.4, deb-1, unc-80, madd-2, akap-1, zfp-1, slo-1, pde-4, kin-29,
gpa-7, F10G8.8, gid-2, clip-1, pde-6, cdh-1, wdr-62, F32B5.7, ncr-1, ncs-2, ncx-2, unc-82, K09F5.6, dlk-1, daf-5, ilcr-1, zoo-1, unc-9, egl-44, nep-2, egl-8, twk-2, T12A7.2, mlk-1, ephx-1
